Phenotype: Reduced production of gestures
Species: Homo sapiens
Database: Human Phenotype Ontology gene annotations
Description: Diminished use of typical non-verbal conversational gestures such as shaking the head to indicate no or nodding the head to indicate yes.
Identifier: HP:4000081
Parent terms: is a Abnormal gesture use
Child terms with annotated genes: Limited pointing (1)

Genes with this phenotype in their diseases (1):
- CHD8 (chromodomain helicase DNA binding protein 8): intellectual developmental disorder with autism and macrocephaly (OMIM:615032, 1/1)

Further genes annotated to more specific terms (1):
PPP2R5C
